Organism: Xenopus tropicalis
Source: Gene Ontology annotations
Aspect: molecular function
Evidence codes: IBA biological aspect of ancestor; IEA electronic annotation

Genes annotated directly (1):
- phyh: enables, IEA; IBA

GO term: phytanoyl-CoA dioxygenase activity
Catalysis of the reaction: 2-oxoglutarate + O2 + phytanoyl-CoA = 2-hydroxyphytanoyl-CoA + CO2 + succinate.
Identifier: GO:0048244
Parent terms: is a 2-oxoglutarate-dependent dioxygenase activity
